# positive regulation of apoptotic DNA fragmentation (GO:1902512)

Organism: Homo sapiens
Source: miEAA, GO Annotations indirect mature

microRNAs (35):
hsa-let-7a-5p, hsa-let-7c-5p, hsa-let-7f-5p, hsa-miR-1-3p, hsa-miR-106a-5p, hsa-miR-107, hsa-miR-122-5p, hsa-miR-124-3p, hsa-miR-125a-3p, hsa-miR-128-3p, hsa-miR-136-5p, hsa-miR-142-3p, hsa-miR-146a-5p, hsa-miR-146b-5p, hsa-miR-148a-3p, hsa-miR-148b-3p, hsa-miR-149-5p, hsa-miR-155-5p, hsa-miR-15b-5p, hsa-miR-181a-5p, hsa-miR-203a-3p, hsa-miR-214-3p, hsa-miR-223-3p, hsa-miR-26a-5p, hsa-miR-298,
hsa-miR-30a-5p, hsa-miR-335-5p, hsa-miR-34a-5p, hsa-miR-365a-3p, hsa-miR-451a, hsa-miR-504-5p, hsa-miR-7-5p, hsa-miR-766-3p, hsa-miR-9-5p, hsa-miR-98-5p
